Relations of Homo sapiens PVALB in MSigDB transcription factor motif sets, through Pathway Commons

PVALB has its expression controlled by BACH2; ESRRA; JUN; MAZ; MEF2A; NFE2; REPIN1; STAT5A; STAT5B; ZEB1.